Set: TG(14:1(9Z)/22:6(4Z,7Z,10Z,13Z,16Z,19Z)/22:1(13Z))
Species: Homo sapiens
Database: Harmonizome dataset HMDB Metabolites of Enzymes
Link: http://www.hmdb.ca/metabolites/HMDB48374
Set type: metabolite
Association: protein-metabolite associations by manual literature curation
Measurement: association by literature curation

Genes (34):
PNLIP, APOA4, P4HB, LIPF, LPL, APOA5, APOE, CPT1A, APOA1, CPT1B, PNLIPRP1, CPT2, LIPA, APOB, SLC27A1, LIPG, CEL, PNPLA3, PNLIPRP2, CES1, LIPE, PNPLA4, MGLL, CETP, LIPC,
MTTP, MOGAT1, CD36, MOGAT3, APOC3, MOGAT2, DGAT2, PLB1, DGAT1
